hook
Caenorhabditis elegans, WormEnrichr library Anatomy AutoRIF

Set type: genes linked to the term through PubMed papers that mention both

Genes (37):
- acer-1 (Acetyl-CoA hydrolase)
- ajm-1 (Apical junction molecule;Apical junction molecule ajm-1)
- avr-14 (Ig-like domain-containing protein;Neurotransmitter-gated ion-channel ligand-binding domain-containing protein)
- bar-1 (Beta-catenin/armadillo-related protein 1)
- ccf-1 (CCR4-NOT transcription complex subunit 7)
- ced-10 (Ras-related protein ced-10)
- ceh-13 (Homeobox protein ceh-13)
- cra-1 (N-terminal acetyltransferase B complex subunit NAA25 homolog)
- dbl-1 (Protein dbl-1)
- dli-1 (Dynein light intermediate chain)
- dop-2 (Dopamine receptor 2)
- F15E6.3 (Glycine-rich cell wall structural protein)
- fbf-2 (Fem-3 mRNA-binding factor 2)
- fem-3 (Sex-determination protein fem-3)
- gld-1 (Female germline-specific tumor suppressor gld-1)
- gld-2 (Poly(A) RNA polymerase gld-2;polynucleotide adenylyltransferase)
- let-413 (PDZ domain-containing protein;Protein Scribble homolog let-413)
- let-502 (Rho-associated protein kinase let-502)
- lin-12 (lin-12/Notch intracellular domain)
- lin-17 (Frizzled-4)
- lin-31 (Protein lin-31)
- lin-44 (Abnormal cell lineage protein 44)
- lov-1 (Location of vulva defective 1)
- mab-5 (Homeobox protein mab-5)
- mel-28 (Protein mel-28)
- mpk-1 (Mitogen-activated protein kinase mpk-1)
- mrck-1 (Serine/threonine-protein kinase mrck-1;non-specific serine/threonine protein kinase)
- nlp-12 (Neuropeptide-Like Protein)
- plx-1 (Sema domain-containing protein)
- puf-8 (PUM-HD domain-containing protein)
- rho-1 (Ras-like GTP-binding protein rhoA)
- sun-1 (Sun domain-containing protein 1)
- unc-103 (Cyclic nucleotide-binding domain-containing protein;Potassium voltage-gated channel unc-103)
- unc-7 (Innexin;Innexin unc-7)
- unc-73 (CRAL-TRIO domain-containing protein;DH domain-containing protein;Rho guanine nucleotide exchange factor 26;Triple functional domain protein)
- xnd-1 (X chromosome NonDisjunction factor)
- zyg-12 (Zygote defective protein 12)
